Transcription factor: HOXD1 (homeobox D1)
Species: Homo sapiens
Database: ChEA3 tissue library, urinary
Content: genes co-expressed with the factor in samples of this tissue

Co-expressed genes (300):
TAGLN3 CTD-2021K4.1 C22orf31 PYURF RBP1 RNF7 LYPD1 NDN PDCL3 NEUROD1 HBD PPP1R17 CALM2 DPH3 LIM2 RPL21P18 TUBA1A CAMTA1 UBE2E3 OSTC GAP43 NEUROG1 LAMP5 CFAP210 EIF1B
PRKRA SVBP MPHOSPH10 DDAH2 TERF2IP SLC5A7 IL17B ELAVL4 SPCS2 DERL2 UBXN4 DYNLT1 TMEM178A ORMDL1 SYF2 BRINP1 LRRFIP1P1 KCNJ3 CXXC5 ANAPC13 ATP6V1G1 DCX UNC50 BLOC1S4 FGF23
TSPAN2 NCBP2AS2 PPIG MRPL1 NHLH1 SNHG33 MTX2 TMEM18 SELENOK MSTN MLLT11 CHRNB3 WI2-1896O14.1 CCN2 EIF5 C1orf105 DYNLT2B RPL7P44 SHD PRPF38B MICOS10 BMPR1B TMSB4XP2 AC073410.1 RAB34
STMN2 GNG5 GTF2A2 LRRC69 ST8SIA2 SPIN2B ZNF22 GPX7 LAMTOR3 AK6 RPSAP48 NDST3 CADM1 RAMAC HOXD3 EID1 CPXM1 KIF9 NKAIN3 SLC17A6 PNOC CHRNA1 COX7A2L PRR32 COMMD8
GNG3 EMC4 SLITRK4 NEUROD4 MFAP2 BMERB1 RSPO3 RPSAP52 SMIM10L1 H3-3B CNTN2 RP11-7G12.1 BEX1 TCEAL2 C2orf76 CISD2 AKAP12 RP4-635E18.9 SERP2 C1orf52 BZW1 RPL34P6 FKBP1B PNO1 JAGN1
DYNC1I2 RP11-20O24.4 KCNJ2 PRL CHRND MED19 MEAF6 CCL7 DIRAS3 RPS15AP10 RP11-203F10.6 CES5AP1 IFTAP MRFAP1L1 OR7E28P RP11-379B18.1 SRP14 C1orf50 RP11-476B13.2 RBMX2P3 RSPO1 DNAJA1 TTC32 PDGFC C1QTNF12
ATOH1 GMFB DNALI1 SELENOH CIRSR ARL13B ACTRT3 OCIAD1 COMMD2 REC8 FOXC2 GOLIM4 PDCL3P4 CNN3 ING3 NOL4L MED10 REST DNAAF2 PJVK TXNL1 MRPS18C FAM32A KGD4 ZNF502
DRC11 NKAPL EIF5B EIF3J FTH1P3 RPL21P44 OLIG3 BTBD17 HOXA7 ZNF669 COA8 SNRNP27 ZBED11 POMP MAGEH1 RP11-543B16.1 FNDC5 HOMER3 ZCCHC17 NDUFB6 RP11-102M11.1 C1orf56 ARF4 RP11-1396O13.2 MAP2
IER3IP1 SMIM20 TNFRSF12A TNNI1 RP11-80H18.3 RNASEH1 CFAP91 SNRPGP10 RP11-195B21.3 C1QTNF4 RPS17P14 C1orf54 HOXD4 TSG101 SIX2 RPS3AP14 METTL18 KIFAP3 TMEM216 H3-3A RTN4 IFT54 RP11-3L10.2 COXFA4 C1QTNF7
GADD45A FEZ2 CTB-1048E9.7 EPCAM SCHIP1 SULT1C4 DUSP12 COL6A4P2 MTATP8P1 RP11-404O13.4 LEMD1 MARCKSL1 AC133965.1 DNAJC25 RP11-3L10.3 SEPTIN6 BORCS7 DPY30 TMSB4X SEPTIN7 MAGEF1 SERBP1P5 PPCS CIMIP6 CDK2AP1
DKKL1 RP11-120I21.3 IWS1 MTATP6P1 HOXA4 ZC3H15 AC068134.10 RP11-429P3.2 COL13A1 VAMP5 ACP1 ZNF35 F2R C1D ECEL1 RPS14P4 RP11-305B6.1 RTF1 ANKRD20A2P SKP1 CHST1 ARL3 FTH1P20 RP11-343H5.4 STMN1
SLIT1 RPS27P22 RP5-875O13.7 MAP1LC3B ENPP7P11 TAFA1 RP5-1056L3.3 COA5 TPRKB RP9 TMED11P COL9A1 NXT1 KHDRBS3 OCIAD2 MYOZ2 BMPER MYL12A AC008171.1 RP11-739N20.3 NDUFAF4P3 C11orf58 HNRNPDL IQCK CD63
